Set: MP_ABNORMAL_KIDNEY_PELVIS_MORPHOLOGY
Species: Mus musculus
Database: MSigDB 2026.2.Mm, Mammalian Phenotype Ontology
Description: any structural anomaly of the area at the center of the kidney formed by convergence of the major calices where urine collects and is funneled into the ureter
Exact source: MP:0004194

Members (124):
4933425B07Rik, Ace, Adamts1, Aga, Agt, Agtr2, Aprt, Aqp2, Atp6v0a4, Avpr2, Bmp4, Bmp5, Bmpr2, Bsnd, Ccdc39, Cdkn1c, Chd7, Chrm3, Chrna3, Clcnkb, Cldn4, Clec4n, Clmp, Cntrl, Col4a1,
Crim1, Cxcr4, Dact1, Dcn, Dis3l2, Dlg1, Dnah11, Dnah5, Dnm2, Dock1, Dvl3, Dym, Elp1, Ephb4, Esrrg, Faim2, Fgf10, Fgf7, Foxc1, Foxd2, Fryl, Fstl1, Gata2, Gen1, Gldc,
Gne, Gpc3, Hivep3, Hoxa13, Hspa4l, Htr3a, Id2, Impa2, Ins2, Invs, Kcnj1, Kctd13, Lamc1, Lepr, Lgmn, Lifr, Lmod1, Lrp2, Lrrc8a, Lzts2, Mapk7, Met, Mitf, Mmp14, Mmp17,
Mocos, Mocs2, Myh11, Ndst1, Nedd4l, Neu1, Nfat5, Nfia, Pax2, Pdgfra, Pex1, Pigv, Pja2, Plxnb2, Porcn, Prkag2, Psap, Ptgs2, Ren1, Ret, Robo1, Scarb2, Sestd1, Sgsh, Slc12a1,
Slc2a9, Slc3a1, Slc41a3, Slc7a9, Slit2, Sptb, Tgfb2, Timp3, Tmem132a, Tns1, Tshz3, Umod, Uox, Upk2, Upk3a, Vamp5, Vamp8, Wls, Wwtr1, Xylt2, Zbtb14, Zfp366, Zmym2, Zng1
